Compound: trioxsalen
Species: Homo sapiens
Database: DSigDB
Evidence: approved drug, PubChem bioassay activity

Targets (5):
- CYP3A4 (cytochrome P450 family 3 subfamily A member 4): Potency 3.9811 uM
- MAOA (monoamine oxidase A): IC50 0.831 uM
- CYP1A2 (cytochrome P450 family 1 subfamily A member 2)
- HTR2C (5-hydroxytryptamine receptor 2C): IC50 2.356 uM
- ADORA2A (adenosine A2a receptor): IC50 1.312 uM
